Transcription factor: STAT2 (signal transducer and activator of transcription 2)
Species: Homo sapiens
Database: ChEA3 tissue library, innate immunity
Content: genes co-expressed with the factor in samples of this tissue

Co-expressed genes (300):
PARP9 DTX3L EPSTI1 PARP14 XAF1 TRIM22 OAS1 MX1 USP18 DDX60 CMPK2 TAP1 OAS2 LAP3 MX2 IFIH1 XRN1 TRIM5 CASP10 CMTR1 HERC5 IFIT3 ZNFX1 SP100 OAS3
RTCB TOR1B PLSCR1 RNF213 UBE2L6 HESX1 STX17 HERC6 IFIT5 NT5C3A SAMD9 PI4K2B SP110 NMI TAP2 TNFSF10 CGAS DHX58 EIF2AK2 SAMD9L RSAD2 TRIM26 PNPT1 IFIT1 APOL6
MICB TDRD7 TRANK1 IRF2 CD38 RUBCN SLFN12 IFI44 CASP7 PARP12 MASTL SP140L IFI35 VRK2 CNP TRIM14 STAT1 FBXO6 GTPBP1 NCOA7 BLZF1 HELZ2 MOV10 PHF11 RIGI
IFI44L JAK2 PML GMPR SRGAP2 ANO7L1 DYNLT1 STAT3 SLFN5 TMEM268 PDGFRL PARP10 PARP11 BTN3A3 BAZ1A TLK2 CFLAR AMBRA1 RNF144B TNFSF13B USP25 TRAFD1 SERPINB9 SHFL RAB29
SMTNL1 ADAR HAPLN3 USP15 C3orf38 TRIM25 DUSP5 RNF31 GBP1 MCOLN2 RBCK1 RNF114 GBP4 JADE2 ACOT9 CYLD TRIM34 GCH1 TMEM140 IFIT2 DDX60L RTP4 FYTTD1 HLA-F SLC37A1
CD80 IL10RA RPS6KC1 KCTD14 TMEM62 IFI27 BATF2 RBM43 SLAMF7 BCL2L13 GBP1P1 RP5-966M1.6 PSMA2 ATP10A APOL1 IRF9 EXOSC9 IL15RA C21orf91 STIMATE-MUSTN1 RNF19B ETV7 PCGF5 RP2 TICAM2
OASL NFKB1 IRF1 GBP3 TMEM106A RP11-1036E20.7 DCP1A STIMATE EHD4 UBE2Z RP11-686D22.3 C17orf67 TRIM21 IFITM1 INTS12 ISG20 IFI16 N4BP1 TLDC2 NBN XXBAC-BPG246D15.9 EDEM1 CCSER2 RMC1 TLR7
CHRNB1 SLC38A5 CR1L CDC73 CXCL10 SWT1 IDO1 HLA-E APOL2 ZFYVE26 CD274 CCR7 ZDHHC4P1 ELF4 POLR3C PHACTR4 SIGLEC1 IGFBP4 FUT4 ARHGEF11 TRIM38 LYN BRCA2 PRPF3 ABTB2
CARINH CYRIA GPR180 NAPA PLA2G4A BCL2L14 GCNT2 HDX APOBEC3F RP11-686D22.7 RP11-717K11.2 TGM1 AIM2 TENT2 WARS1 ARAP2 OTUD4P1 TENT4A TINF2 MEFV ZNF277 KDM6A CXCL11 NUDCD1 SPATS2L
ELMO2 SERPINB1 IRF7 IFITM3 MYD88 RELA TANK DENND4A NUP62 IL15 CD40 ATXN7L1 PSMA4 DDX52 XBP1 N4BP2L1 RIPK1 MFN1 TASL CBLN3 JADE3 NLRC5 PDE4B BTN2A1 ST8SIA4
ENDOD1 PLAGL1 GTF2B FAM111A TNFAIP3 ZNF230 ZNRF2 SLC31A2 TOX4 NOD1 RNF115 ZC3HAV1 GBP5 GS1-114I9.3 GPR141 NSUN3 DENND5A HIRA TFEC GALNT3 CASP4 SLC25A28 GPR132 GBP2 KIAA0040
RP11-466G12.3 RHBDF2 UBA7 PATL1 ELK1 AZI2 ZBTB42 CHMP5 ABI1 RIPK2 RFTN1 GSDMD TBK1 BAZ2A TGS1 MAML2 PDE7A CERS6 ITIH4 GOSR2 ASPHD2 STAT4 SLC9A8 LYSMD2 DDX59
